Gene list: H3K4me3_Mesenchymal Stem Cell Derived Adipocyte Cultured Cells
Species: Homo sapiens
Database: Harmonizome dataset Roadmap Epigenomics Histone Modification Site Profiles
Set type: histone modification site profile
Association: gene-histone modification site profile associations by modification of histone near gene in cell or tissue
Measurement: histone DNA-binding by ChIP-seq

Genes (2163):
FAM76B, DENND2C, CEP135, FAM228A, HIVEP3, DZANK1, CFAP95, A2M, DMAC2, COMMD10, GLRA2, GUCY1A2, CRTAC1, BBS4, C5orf22, GRPEL2, CRACR2A, CLN8, ACOT13, CRELD2, DDX6, ARFRP1, KCNIP4, GRID1, INO80E,
ERAL1, GOLGA2, KCNMA1, ITPKA, ALKBH4, GRB14, CYP46A1, BCL2L12, DNASE1L1, BCS1L, COG7, ANKRD28, DOK6, IL36R, FBXO2, KCNK5, CYP2U1, KCNK13, HS3ST1, ATF1, CRIP2, GMEB2, CTXN2, DCAF17, H3C11,
ERBIN, FAAP100, GPR63, AUP1, DNPEP, CDH24, CLDN12, CD99L2, C14orf132, GSTT1, CALB1, AFTPH, CR1L, CD99P1, BBOF1, ABLIM1, ASAH1, HAUS5, GPATCH4, CCDC81, GLMP, CEP76, AGT, GGACT, AKAP10,
ANAPC15, CCDC57, CCDC157, HAS2-AS1, GLRB, ITPR3, ISYNA1, ARHGAP42, GFM2, CERS5, PAXX, DPY19L2, H2BC10, ARHGAP11A, AMIGO3, ACOT8, CACNA2D3, FAM3A, DIRAS3, FEM1A, DAP3, ADAR, EDF1, DESI1, CD1D,
COX4I1, DNAJC18, APOO, CASTOR3P, CTNNBIP1, EFHD1, ENGASE, EHD3, EOGT, GJB3, GALM, DNAJB14, DGCR6L, ATP6AP1, FAM221B, CDC42SE1, GPC2, FRMD3, DOLPP1, CALCR, NAXE, DIPK1A, KCNJ2, KCNS3, GINS3,
COLGALT1, HLA-DRB5, C12orf42, GEMIN6, JAKMIP1, CDC42BPB, ITGA9, FGF18, COL27A1, ETFDH, ZFTA, EMC8, MCRIP1, ADAMTS20, SLEAR, CITED1, APOBEC3F, GLP1R, CYYR1, GFER, COL14A1, CCDC122, GRAMD1A, ASNS, HIVEP2,
CHST15, CREG1, H2BC8, FXYD5, BMF, ART5, ANKRD40, ITGA1, FAM149B1, ARHGDIB, INHBB, ATAD3A, GJA3, FAM86C2P, CKAP5, BTBD8, FAHD2A, CYBC1, LY6S-AS1, AMIGO1, DNAJC27-AS1, DPYSL2, DNPH1, CDNF, COPZ1,
HIGD2A, BTN3A2, ANAPC7, CCSER1, AASDHPPT, PCOTH, INA, EXOSC9, PRXL2B, HOPX, ECM2, BOLL, CCDC138, CELSR3, JAM2, GCC1, ANKRD16, EFS, CC2D1A, CD8A, AQP11, FAM184B, CDKN2B-AS1, AMBRA1, EIF3K,
HIP1, ABCA5, COA4, EXO5, CDH18, CRIPT, BEX2, GTSE1-DT, GAA, FERRY3, BCAS2, C11orf52, CKAP2L, QNG1, IL3RA, CDKN3, CBX2, FAM86C1P, ANO10, AP4B1, CTDSPL, ELOVL2, BOD1L1, DNAAF19, EMC10,
H1-10-AS1, ACSL6, HOXA4, DNAJC12, ACVR1, ANKZF1, HSPA12A, CENPP, DACH2, ALG8, FSAF1, IRX2, FCN1, AKR1E2, CERS4, DOCK5, FLYWCH2, HERC5, BCAM, EIF2AK4, DONSON, GIN1, CHIC1, H2AC20, GBP1P1,
ATG13, ACSM3, HDAC6, IFI27, DIAPH3, CA13, E2F8, CFAP300, HRH1, FBXO43, IRF2, GALNT14, C2CD3, BBS5, C5orf63, KCNA1, AMDHD1, INPP5K, CYB5R1, CHUK, FKBP11, HSPA14, FRMD4B, ISOC2, INMT-MINDY4,
DYNLT3, FAN1, ADH1B, CCNA1, FAM76A, EXOSC7, CKMT2, ACRBP, DHODH, C9orf85, CENPU, HTT, DNAJC5, GRIK1, CD34, EIF4A3, GNAO1, FSTL5, CCNP, COPS2, KCNV1, BUB1B, FGD6, ARTN, CANX,
DNAJC24, EMID1, ARG2, ISOC1, EXTL1, SPMIP4, GLB1L3, HSPA4, QTMAN, ZBED11, EIF3J, CYB5D1, DNAL1, CTNND2, C1orf53, BTN3A1, EMCN, PHETA1, CAPG, FAM168A, CCDC34, GRM3, ERCC8, CCDC97, COQ3,
INPP5F, CDC37, F2RL2, PRXL2A, COMMD3, FAM50B, CFAP44, CEP83, ELF1, HDHD2, DEPDC1, DZIP3, DNAH10, CRELD1, ADGB, DCHS1, CHAMP1, FKTN, ATG4D, DDO, CCRL2, CHCHD1, CYP4F12, DHX38, ACP1,
GTF3C5, TLCD3A, BSN-DT, JPH2, DLX6, ARPC1B, ADRA1D, DLG5, GFRA2, GLYATL1, C17orf107, CLIP2, GAS2, FRZB, GGPS1, INTS3, BICD2, CFAP36, C14orf93, EXOC2, ATP2C1, TMEM266, GLRA3, ERLEC1, DTWD2,
GEN1, ARMH4, GRIN3A, FRS3, DNMT3A, AGRN, BNIP1, DNM1P46, DCTN6, ARID3B, CIDEB, AGBL5, DHRS3, FIRRM, ACOX1, COQ5, FAM120A2P, GABPA, KCNC3, CWF19L1, AP3S1, ALG10B, KCNG3, BMAL2, DMD,
CCDC85B, CETN3, DFFB, IQGAP2, GALNT12, COL23A1, ADH4, FZD8, COL4A4, CALR3, CAMKMT, DTNBP1, SACK1H, EGFL6, EIF2S1, ITGA2, EIF3L, GAS1, IK, DXO, HPGD, ENSA, GRAMD1C, ING5, CRYL1,
BCAS3, INTS15, HYAL3, JPH1, ADCK5, CNP, GPC1, ALDH18A1, PGCKA1, ALK, POPDC1, EXO1, GCC2, CSRNP3, EIF5A2, GATB, LINC02716, H2BP1, CCDC144BP, ARIH2OS, CEP290, SGF29, BUB1, EGF, COBL,
DCC, ACTR5, GRHL1, EFNA1, CFAP144P1, APH1B, CORIN, DCTN5, IDH3G, ACOT7, CCDC28B, FANCC, CCKBR, HASPIN, DISC1, BCKDK, ENTPD5, HMGN4, EFNA5, CSNK2A2, ARMH1, CORO2A, ACOX2, ISG20L2, DYNC2LI1,
HPRT1, ASXL3, CENATAC, IKZF5, FRRS1, ACOT4, C20orf141, ENTPD6, RAMAC, EGR1, GINS2, IGF2BP1, IMMP1L, ASB7, IDNK, CCDC134, FAM181B, ANAPC1, CCDC169, AKT1S1, ANKRA2, DIMT1, DPY30, CHMP2B, COL4A5,
ARMC6, ABHD18, GGN, CCDC163, CLDN1, PEX39, FAM117A, FAM135A, DPY19L2P2, BCL11A, DNER, CACFD1, BET1L, FLCN, H4C3, DDX42, ARPIN-AP3S2, ATF6, HJURP, COG8, ITPRIPL1, HSD17B14, ASB8, DCAF11, EFCAB7,
CAPS2, DEMA1, LINC03033, H2BC14, GPN3, CEP70, ESM1, ELP2, GLS2, CEP152, FGF22, BEX5, EFR3B, IL15, JMJD1C, ARHGEF37, AGFG2, ABHD14B, H2BC6, ACVR2B, FBH1, CACNA1G, SVBP, IRGQ, CMPK2,
CD9, CAMTA1, CAB39L, CLBA1, AK9, ANAPC11, B4GALT6, DNAJC10, CHST4, DHRS13, CDC6, C6orf52, AVEN, E2F2, ADORA1, CNOT10, CHN1, COMMD6, CXCL3, DMAP1, GLIPR2, ANKRD30B, UQCC6, DMAC2L, ACY1,
HCRTR1, CIMIP2C, BTF3L4, APEH, H1-10, ATG4B, CBX8, FAM162A, DHPS, CACTIN-AS1, ATP6V1D, ATP5ME, AKR1C2, C19orf47, CCDC181, FRRS1L, HEBP1, EGR3, ATP1A1-AS1, ACTR6, JMJD7, AKAP7, PATJ, C8orf33, PSMA3-AS1,
CFAP410, C8orf48, CHM, CLN6, CCNB1, GSTM5, PHAF1, BCL9L, FBXL22, DAPK3, GPAT3, ALDH6A1, EMC7, CHST13, C11orf71, ERO1B, HELB, EXOSC5, FAF2, BCL10, KANK3, CXCR2, FLT3LG, ANKMY2, FPGS,
DOLK, ERMARD, DGCR5, GSS, CDC14A, BEST1, ERP29, FICD, CCND1, SPOUT1, JMJD4, BANF1, C3orf70, CXADR, CDADC1, ANKRD20A11P, FMO4, ACADL, DNAJC22, GREB1L, HS6ST3, HIRA, IQCH, BCCIP, CCDC62,
BBS9, HOMER2, ERMP1, CATSPERE, CDIP1, BUD31, C8orf58, FMO5, BMP3, DYNLRB2, ATRX, ATG3, DNALI1, KBTBD3, CFAP418, DPY19L4, CHCHD6, DNAJC27, DPP7, GPR19, ENHO, CXCR4, IRF5, DIRAS2, SHISAL2B,
GRIPAP1, CNOT6L, EGR4, GTF2E1, GTF2E2, AK7, TRMO, DGKI, FLT1, FIG4, HERC6, BATF3, CAMLG, DHFR, ADPRH, CCT2, APBB2, ANKS1A, GPR158, FMC1, ERCC3, CMYA5, FTCDNL1, DCXR, BEND5,
CC2D2A, GTF2IRD1, CHTF8, EGLN3, AVIL, XTBD1, ACAA1, BLOC1S5-TXNDC5, ELAVL2, CLMN, IPO13, HPSE, DGKD, CCDC74B, CPEB3, DMRT3, CDK2, KCNK2, BCL2L11, ITGB3BP, ATP10D, BRCA1, CRADD, FOXJ1, GARIN5A,
IPMK, CMSS1, EIF1AD, CFL1, CHRD, ARHGEF18, CTH, GLTPD2, GSTCD, EME1, ESPL1, DUSP18, ADGRV1, GTF2H1, VMA22, INAVA, ERI2, C4orf46, CFAP65, KAT2A, CCNL2, COA6, IMPA1, CLEC14A, FBXL19-AS1,
ATP2A3, DNMT3B, GADL1, CHCHD7, CIAPIN1, EMILIN2, RTRAF, ALKBH6, BSN, BBS1, C3orf80, ABCA6, EFTUD2, C1QTNF2, CXCL5, HAAO, GLE1, GADD45G, GPR75, IMPA2, ARSA, GPR155, ANKS3, IFI27L2, FAM86EP,
HARBI1, BCO1, CFAP206, HECTD2, AP5M1, FAM117B, C1QTNF6, HAT1, DNAH12, CEP55, ILDR2, CD274, TEPSIN, ARL6IP1, FGF14, C19orf73, ATG16L2, INO80, BDKRB1, FRMD8, FOXA1, CDK1, CFAP20DC, CYB561, FAAH,
DNA2, ATOH1, EPC1, GAR1, ARHGEF28, ARID4B, SPRING1, BLOC1S5, HIBADH, INSYN2A, C11orf65, HMGCL, JRKL, DPP9, HTR7P1, AKR1A1, CHLSN, AIMP1, ABCA17P, CPSF7, C18ORF21, AOPEP, HMGB2, DNAJC14, HPDL,
INSR, ALKAL1, DEPDC5, GMDS, EMB, CCDC175, GPKOW, HINFP, FAM86B1, CAT, C4orf36, GLOD4, CELF6, ARL3, ENDOD1, BOLA3-DT, ACTN1, ARFGEF3, FHIP1A, CDH9, ARHGAP26, CCDC178, CENPH, DPH2, ABCG2,
DORIP1, RNF32-DT, GAP43, DDX60L, C1orf74, DPYS, BCAP31, INCENP, DDX11L2, ANKRD36B, METTL26, ICA1L, CABYR, ECI1, KCNQ5, DCAF6, EEIG2, FOXD3, CPA6, BMS1, FDXACB1, IRS4, CRYBA2, CENPA, ABTB1,
DST, FOXRED2, CPEB1, COG1, POU2AF3, EFNA4, FAM161B, HIGD2B, CPNE7, NALF1, CADPS2, GNG3, CHTF18, FN3K, C3orf62, CCDC124, ACOT12, DUSP23, DENND6B, KAT2B, BAD, GCA, IFT88, FUBP3, GNMT,
ISY1-RAB43, BAG1, DTNB, BRIX1, KATNAL1, KCNB2, AMZ2, AFG3L1P, COMMD4, ERG28, DHDH, AURKB, CCDC160, IL10RB, CYFIP1, GLB1L2, HDAC3, GPR135, ALG3, COMMD2, IL10RA, FLJ36777, NALF2, EFCC1, GPBAR1,
DPCD, ARL1, HLA-H, APBB3, DHX57, DHRS4L2, ERVMER34-1, IZUMO1, CPSF2, DCUN1D3, CHMP4C, BTG4, FLJ30679, INTS11, CDK18, ASTN2, SIRAL1, ENDOG, FUCA1, PIMREG, CDCA7L, AP4S1, DSTYK, DNAAF9, BMP8A,
GUSBP2, ING4, GRM8, CLCC1, GJB2, IFT52, GNAL, CDT1, FRMPD1, ALDOC, DOCK1, C5orf52, GSK3A, CEP131, DNAH11, ELOVL3, AGA, ACACA, FLNC, CREG2, CLVS2, HAUS2, HDAC1, AMOT, AZGP1,
HMG20B, ANKRD39, ARL15, GNAI3, DRC11, APOD, CTDP1, DHRS1, DOCK9, GGH, EMBP1, FARS2, GTF2H2C_2, ALG2, CRIP3, CES1P1, CYB5R2, COL4A3, ASPSCR1, GRK3, FBXL18, GYG1, GPR153, AGBL4, CHRDL2,
HDAC9, IRF6, KCNH7, ABHD11, FHIT, CAPN2, FAAP24, DHRS12, IGFBP1, GTF2H2C, AP1S3, ATP5PB, ALG14, C1QL1, CHMP1A, DLGAP1, APLN, C15orf40, KICS2, CCDC3, GSTM2, DIXDC1, DEPDC7, FMNL1, CDPF1,
CEP89, AGPAT4, CFAP221, ADSS1, FOXQ1, HNRNPA1L2, ARL6, C19orf44, CTTNBP2NL, CDC7, HAX1, CMTM8, CCDC137, JMJD7-PLA2G4B, APOOL, ASIC1, GIMAP2, EPHA3, ANKRD26, FAT1, ATPAF1, ARB2A, GAD1, CTDSPL2, ELMOD3,
AASDH, ENPEP, CCNI2, FAM216A, HOXD11, CES1, CYP39A1, ARPC4-TTLL3, CTSO, CDCA7, CDK5R1, KANK1, E2F7, CPTP, C1RL, APAF1, GPS1, DIDO1, GMCL1, CENPO, BPGM, ASF1A, DAW1, ANO5, COL25A1,
IFT22, GALNT3, GART, ATP13A2, FIZ1, DCAF12L2, CPXM1, DDX49, GALNT5, ISG20, DPY19L2P4, GLMN, HOXD1, FAM168B, FHIP1B, ADAMTS16, KATNAL2, EXOSC4, KCNT2, CAMK4, CASD1, CCNF, GOT1, FAM20B, FANCF,
GAN, D2HGDH, ACTL6A, DKC1, BMPR1B, DUSP3, DDX12P, FHOD3, ERI1, CNDP2, ALDH5A1, DUT, DGCR6, BORA, AMER1, MIMS1, ITPR1, CENPF, ARHGAP22, ADRA2B, ILF3, CADM2, GHDC, AMACR, EDRF1,
BANK1, WASHC2A, KCNE3, GLI1, DDX59, AADAT, CATSPERT, ADAM22, BRAP, ARHGAP1, CCT5, GIPC1, KBTBD11, CSPG4, ABCA3, INO80D, DNM3, IKZF1, FASTKD3, AFAP1, CPVL, CEP57, ADGRL1, GTF2H3, FAR1,
DYRK3, FGF12, GPR162, FTSJ1, GNPDA1, GK, COQ9, AGPAT5, MRNIP, CLGN, GKAP1, AURKAIP1, GLIS3, PGGHG, KCNA3, ELP4, EDA, ANKRD45, DYDC2, INPPL1, ASB9, SMIM29, CYP26A1, IRAK4, DHX35,
INKA2, IL1B, BTBD9, PAX6-AS1, ARL6IP6, HES1, DOCK7, GPM6B, DGCR8, CSNK1G2, CCDC7, ADAM23, ADAMTSL5, JUNB, CSTF1, IDH3B, ARMC3, DUSP26, CAPN15, C14orf39, INVS, BCO2, FIGNL1, GRK6, AHCYL2,
GUCY1B1, COMMD1, ARV1, CCDC83, ACAD9, EXOSC1, GAL, ANKRD34B, AOC3, ATG9A, DLL4, H2AC14, HEATR1, CYFIP2, CCNE1, ANKRD29, ANG, DCTD, ENPP1, HAL, FGF14-IT1, FUZ, IPO9, ACHE, FOXM1,
FKBP15, IL17RB, AP1B1, TMEM267, CDH10, MISO1, DNAAF4-CCPG1, AP3B2, C6orf118, CDC42EP5, LINC02872, CXorf58, GOLGA1, BST1, HSD17B7, GPR3, FAM86HP, GSC, CCZ1, ATG4C, DERL2, EFCAB13, CINP, EMG1, CTTNBP2,
ARHGAP5, AGTPBP1, CORO1B, CFAP43, GINS4, ADK, FAXC, IFTAP, CHST10, HELZ2, IBA57, AMMECR1L, GPRC5A, FIBCD1, ERCC6L2, DSCC1, CHAC2, H2BC26, CYP2J2, DTX3L, ATP11A, ANKRD6, HAP1, CAMK1D, ESR2,
HYKK, CISD2, VCF1, BRD8, H2BC5, UTP4, ARSK, C12orf60, ELP5, C14orf119, CLASP1, BLM, GAB1, ANXA3, CIT, BLVRA, BTBD10, FANCI, CR1, VPS50, FAM47E-STBD1, EXPH5, ADAMTS3, CASP12, PSME3IP1,
INAFM1, ANKRD44, ARAP2, FBXO47, ADAMTS17, DCLRE1B, CHST14, NICOL1, ALS2CL, GNG10, HHIPL1, IL21R, CCT6A2P, C22orf23, DHX40, ISM2, ABTB2, CDYL2, APBA3, CSTPP1, IGHMBP2, CCDC74A, BLNK, ANKRD18B, CCDC24,
ADH5, IL17D, CERCAM, EIF4E1B, ALG6, BOK, APOBEC3B, ELL3, CHAF1B, GOLM2, ACCS, ARHGEF39, ENTPD3, DDX46, FBXO39, CUL3, DDX52, ACTL8, EPB41, FAM24B-CUZD1, DENND3, ACSF2, VPS35L, FABP3, EREG,
ABHD15, GSTO2, DDX55, GALNT4, TOP6BL, CXCL14, ETNK2, LRMDA, KBTBD8, FNDC3A, FBF1, ADAMTSL3, RTL10, HTR1D, CTSH, ALG11, CCDC152, ABCC4, IRAK1BP1, ANKRD27, ACYP2, DNAJB2, IL12A, GAB2, CCNJL,
FREM3, COX6A1, ANKRD18DP, DISP2, ANKRD49, GCOM1, GALE, HS2ST1, CACNA1D, EPHX4, ATP6V0D1, KCNMB2, BZW2, GRK4, FRY, ADSL, ISM1, ERG, C9orf78, C21orf91, DOCK3, KCNN2, H2AC11, ELAVL4, CCDC28A,
AIP, LINC02875, EEF2KMT, ABHD12B, FREM2, GNPTG, FSIP1, EXOC3-AS1, CYP24A1, CMTR1, SLF1, DRC2, CEBPZ, FAM221A, CXXC1P1, ANKS1B, CFDP1, FBXO27, CSGALNACT2, CASP6, DNAJC28, ABHD17B, BRIP1, HMGN2, ABHD14A,
BICD1, IGFBPL1, GFOD2, BLZF1, CMC1, CHRNB4, IGFBP6, HRH2, ATM, DDX11, ALG10, FBXO10, ETS1, C19orf25, CCDC43, BST2, KCND1, HBEGF, CDKL5, GCLC, ELOVL7, CHAC1, DTX1, FAM66B, ERC2,
ANKRD36, GPR75-ASB3, CCDC169-SOHLH2, GPC5, ESD, KBTBD2, ERICH6, CD40, JAKMIP2, GTF3C3, DEUP1, ARIH2, CHERP, KCNJ3, HIRIP3, COL4A6, ASPHD1, GPR27, HAS3, COL19A1, IFT27, ASB16, CFAP70, FBXW10B, ANKRD13D,
HSPA6, FNDC4, ARNT2, CMTM4, EXOC5, DTL, GBGT1, FAM43B, DOK1, GMPPA, GPR161, FAM114A2, ARPIN, CH25H, ITM2C, CEP41, EFNB3, CENPE, GPN1, FBRSL1, DNAJB9, CCDC149, CNTNAP2, FRA10AC1, GUCD1,
GSDMC, CNPY4, BCL2L10, JKAMP, EXD2, BTN3A3, DBNDD1, HPS5, EMD, HABP4, BRF2, CLCN4, COXFA4L3, DYNC1I1, AP3M1, FTH1, FAM124A, ATP8A2, AP1S2, AVPR1B, ATP8B3, FBLL1, FEN1, E2F5, ARHGAP33,
RBIS, CCNB2, AHI1, APOA5, CFAP161, CR2, B9D1, AFMID, CSTA, GRIP1, EFHC2, H3C7, ATP5MC2, EHHADH, CDC42SE2, CSTF2, COBLL1, ERGIC3, C9orf43, COL13A1, GLUD2, HSF1, EMSY, AIF1L, DNAH6,
ACTR3C, IFT81, ANKEF1, FARP2, AP4M1, ASPHD2, ADGRG6, IMP4, GBX1, HYI, CLUHP3, DNLZ, GRPEL1, BUD13, KCNAB2, CIMIP5, B3GALNT1, GNA14, FBXL13, CHMP6, GPAT4, H2AC25, KAT6B, ANO3, CLPTM1L,
MRPL58, CDKN2A, CGNL1, FCHO1, ECD, OTULINL, MTRFR, NDUFAF8, CCNK, ASB1, FPGT, CEP104, KAT5, IPPK, EIF6, CCDC167, ABITRAM, INGX, AHSA1, ANKIB1, COPS7A, GMEB1, AXIN1, JOSD2, DERL3,
CAMK2N2, GRM2, HAR1B, ADAT2, ERCC2, HTRA4, CNTLN, GPR107, GINS1, B9D2, AKR7A3, CPNE8, EPM2A, DSN1, CAPRIN2, CHFR, IGSF9B, EFCAB10, HORMAD2, BRPF1, ACAD11, FRAS1, CCDC150, ATP5MC1, INTS8,
CFAP263, ARL2BP, HPS4, CFAP77, ANP32B, CEP43, CILP, DRC1, ADRA1A, DDX51, HTR1B, COL8A1, IQCB1, INTS7, VCF2, FOXO4, GLT8D1, CPT1C, DMKN, B3GALNT2, EXOC3, FAM162B, GSTZ1, BEAN1, CTU2,
BAP1, CHCHD2, ASB13, GPR83, HLTF, ERMN, GALNT11, IKBKB, EXD3, DDX54, EPHB6, ABCD1, GPR101, ABLIM2, DSG2, COMMD3-BMI1, CAPN10, ANAPC16, DLGAP5, INTS10, EGFEM1P, ADPGK, FAM229B, ARPC4, CGN,
KBTBD4, GRTP1, C1orf52, FLJ37035, CACHD1, BTBD6, ENKD1, KCNS2, FAM161A, C9orf40, CPNE4, TMEM268, CDH7, INMT, LINC02908, ESYT1, ERBB3, EML1, HACD1, ICAM1, DARS2, CFAP119, CYP26C1, ELMOD1, ASH1L,
DEPDC1B, CIBAR1, HYDIN, AAGAB, ANKRD20A5P, CA3, CDKAL1, GTSE1, HSD17B7P2, DNAJC17, DPH5, DGKE, DLX4, DCPS, TENT5C, ACAD10, DMC1, ALYREF, C1orf174, APCDD1L, ANKDD1A, DBT, ALDOA, INPP4B, CAND2,
BCL11B, ENDOV, GPATCH11, APOM, EDC3, FAM131B, CDHR4, CIRSR, CHMP5, DYNLRB1, CNPPD1, AGBL3, FAM66D, CCDC15, CMAHP, BABAM2, CLXN, COL7A1, ATG10, FAM171A2, TEDC2, EML5, CNTNAP4, FAM124B, ESCO2,
HCAR1, H2BC18, FBXL21P, CIPC, FAM220A, EPG5, ICOSLG, CFAP144, DTX3, ARMC1, ACTN2, GGT1, ARFIP2, TSLIG3C, IGFBP3, TIMM29, GALNT16, CEP250, ENY2, ABAT, E2F1, GRAMD1B, JADE2, HUNK, ALOX12,
COA1, EEF1B2, EFCAB6, ANKFY1, GDF7, COQ6, GUSBP4, IL7, ADCY5, AARD, CBX7, CBY1, COL4A2, NKAPD1, CHMP1B, AIRIM, EZH2, ENO4, CD2BP2, ATAD3B, HGS, DPYSL4, DAP, DECR2, ARID4A,
GRN, HMMR, AXDND1, GIPC2, CXXC4, ADAMTS14, CEP162, DEF8, ARL2, GPR37, GLDC, IFNLR1, HSD11B2, ACIN1, EPB41L4A, JUP, KCNF1, CCDC47, EXOC7, IFT74, COL24A1, GRWD1, CDKL2, BBS12, HELQ,
BIK, CRPPA, FASTK, CD320, DLX3, YJU2, DHTKD1, GJC3, GNPTAB, F10, CCDC102A, FAM24B, CDHR1, HOMEZ, GOLGA7B, ANKRD31, GMNC, CWC25, ERBB2, GDAP1, JAK3, CABLES2, YWHAH-AS1, HTR7, DDIT3,
FBXO45, CZIB, CASTOR1, DDX23, FCHSD1, KCNJ6, IGSF3, DNAJC19, DDX60, COX11, C3orf52, GINM1, COL4A1, FBXW2, C11orf91, CPNE9, ADAM15, CIB2, CCDC121, INIP, ACTR1A, ATP6V0A1, ALMS1, ATP5F1A, ATP5PD,
BICRAL, CTSK, SACK1B, GALNTL6, ALDH1A2, CCDC13, DCTPP1, HACD4, CD163, ATE1, AIG1, CCNE2, MAIP1, ARHGDIA, C16orf46, CCDC68, FDXR, GTF2H5, DCHS2, FAM81A, ADAM32, CLU, JPT2, APOBEC3G, CALCB,
CYB5B, ADAT1, CTSF, CCT6A, AARS2, FCSK, CDC123, HS1BP3, ENPP4, DRD1, ABRACL, AGMAT, ECI2, FAP, GRB2, HSPBP1, WASHC2C, ERCC6L, GLRX5, GATAD2A, CHCHD4, CFAP46, FRMPD4, IDUA, CCDC171,
GPRC5C, ANTKMT, ARL2-SNX15, GALK2, BPHL, HHEX, CLSTN3, C12orf56, KCNQ3, DGKZ, EIF3G, ADCK1, CRISPLD1, ANKRD63, DLEU2L, BRINP2, C5orf34, HSD52, EMC4, HBP1, CCNQ, ABCG1, ELOF1, CLCN7, EAF1,
HEATR5B, FBXW9, RUSF1, AMER2, COPS6, HOXD10, ATRNL1, HSPB6, CCDC180, IDE, DBF4B, EOLA1, EIF2B2, IL11, CEP19, DHRS4L1, CNOT3, FAM241B, ARMC10, FBXO4, CIMIP6, TMEM121B, ASB3, DYDC1, CAMTA2,
FAIM2, DBF4, CCDC39, ATXN7, DNAI7, CCDC170, CYP3A5, ESYT3, IDH3A, FAM174B, RIDA, HTR1E, ARAP1, ZNF875, GALNS, B3GNT4, SELENOI, ECHDC3, CHRNA7, APBA1, GON7, C2CD4B, HDAC11, EP400, E2F6,
GTF2F1, HTT-AS, TWNK, ATAD2, ANKRD53, HACD2, FOLH1, CD74, CDA, CDC26, B4GALNT3, CHGB, IFT38, CSRP2, COCH, CORO1A, GDF10, EXTL3, KYAT1, DPP3, IKBIP, ABHD1, CDC23, ARHGAP6, CHDH,
GTPBP10, B4GALNT1, HCG11, PLAAT1, FN3KRP, CABCOCO1, GPR137C, DCK, CCSAP, GDPD5, FAM66C, HERC3, HES6, ALDH3A2, ANKLE2, CHRAC1, ETNPPL, H2BC21, FAM185A, DIP2C, DDN, ARL16, CARD10, CFTR, BCHE,
ERP44, DUS2, CENPK, BLVRB, EPC2, FKRP, COPE, CC2D2B, DNAAF8, EAF2, ECT2L, EFNB2, CHN2, EEFSEC, GALNT7, CECR2, BOLA1, C1QTNF1, KLHL27, ZNG1A, EGFLAM, CLYBL, BOLA3, ABL2, CYP4V2,
CYB561D2, DYSF, ATP6V1H, EEF1DP3, FBXL6, IRX2-DT, B3GALT6, BRF1, IRF8, CRAT, SLC71A1, CASP8AP2, CCDC184, ISY1, CFAP299, IGDCC3, CHST6, ABCG4, TMEM250, ACTA2, FYCO1, ATP1B2, PAK6-AS1, HMCES, CCDC22,
CDCP2, ABCD3, CDK7, CREB3L4, C5AR1, GTF2F2, DOCK6, CENPL, BRME1, FPGT-TNNI3K, CAP2, GNE, ABRAXAS1, FARSB, HES4, HMGCLL1, GLI3, GLI4, CLIP1, HMSD, ABHD14A-ACY1, BMS1P4, ATXN7L2, CEP78, CTSA,
FZD9, AS3MT, HELLS, ELP1, CHCHD5, KCNH1, ARHGEF10L, CEP63, CASS4, KCNJ10, CEP72, CA2, ERICH3, C4orf51, DPY19L3, INSM2, EBP, DNAH8, IFT20, HAUS4, FANCA, BCKDHA, ALG12, FBXO3, FAM53A,
H2AC8, FAM151B, HDGFL3, DNAJC3, FAM78B, AMZ2P1, IGSF9, ACO2, CCDC82, GPR150, FAM86FP, CASKIN2, AKIP1
